Organism: Homo sapiens
Source: Harmonizome dataset CTD Gene-Chemical Interactions
Set type: chemical
Association: gene-chemical associations by manual literature curation
Measurement: association by literature curation

Genes (9):
- BCL2 (BCL2 apoptosis regulator)
- CYP2B6 (cytochrome P450 family 2 subfamily B member 6)
- CYP1A2 (cytochrome P450 family 1 subfamily A member 2)
- BAX (BCL2 associated X, apoptosis regulator)
- CASP3 (caspase 3)
- CYP1A1 (cytochrome P450 family 1 subfamily A member 1)
- CYP2E1 (cytochrome P450 family 2 subfamily E member 1)
- VIM (vimentin)
- IL6 (interleukin 6)

Gene list: n-hexane
Link: http://ctdbase.org/detail.go?type=chem&acc=C026385
